increased mature NK cell number
Mus musculus, Mouse Genome Informatics, Mammalian Phenotype annotations of single-gene genotypes

increase in the number of NK cells expressing the maturation marker CD11b

Identifier: MP:0013673
Synonyms: increased mature natural killer cell number
Parent terms: is a increased NK cell number; is a abnormal mature NK cell number
Child terms with annotated genes: increased Ly6C-positive mature NK cell number (3)

Genes whose perturbation gives this phenotype (3):
- Arhgef1 (Rho guanine nucleotide exchange factor 1): Arhgef1<tm1a(EUCOMM)Wtsi>/Arhgef1<tm1a(EUCOMM)Wtsi>
- Pclaf (PCNA clamp associated factor): Pclaf<tm1a(EUCOMM)Wtsi>/Pclaf<tm1a(EUCOMM)Wtsi>
- Zscan10 (zinc finger and SCAN domain containing 10): Zscan10<Gt(285B6)1.1Cmhd>/Zscan10<Gt(285B6)1.1Cmhd> PMID:25111779

Further genes annotated to more specific terms (3):
- Spink6 (serine peptidase inhibitor, Kazal type 6)
- Cluh (clustered mitochondria homolog)
- Tmprss6 (transmembrane serine protease 6)
